intramolecular oxidoreductase activity
Arabidopsis thaliana, Gene Ontology annotations

Catalysis of an oxidation-reduction (redox) reaction in which the hydrogen donor and acceptor are the same molecule, and no oxidized product appears.

Identifier: GO:0016860
Synonyms: intramolecular isomerase activity
Parent terms: is a isomerase activity
Child terms with annotated genes: intramolecular oxidoreductase activity, interconverting aldoses and ketoses (17); intramolecular oxidoreductase activity, interconverting keto- and enol-groups (4); intramolecular oxidoreductase activity, transposing C=C bonds (10); intramolecular oxidoreductase activity, transposing S-S bonds (18); lycopene epsilon cyclase activity (1); lycopene beta cyclase activity (1); allene-oxide cyclase activity (4); prostaglandin-E synthase activity (1)
Aspect: molecular function
Evidence codes: IEA electronic annotation

Genes annotated directly (2):
- LYC (lycopene cyclase): enables, IEA
- LUT2 (Lycopene beta/epsilon cyclase protein): enables, IEA

Further genes annotated to more specific terms (53):
AT5G42740, PDIL1-2, PDIL5-1, AOC3, AOC2, PTAC5, CXXS1, PDIL5-4, SETH3, AT5G01650, IPP1, APG10, TIM, PAI1, MFP2, PDIL1-1, LQY1, RPI2, PDIL1-5, DCI1, MEE31, RSW10, IPP2, HCD1, AOC4,
AT5G44520, PDIL1-3, AT5G57655, AOC1, AT4G15940, EMB3119, PAI3, IBR10, AIM1, SCO2, CXXS2, AT5G42150, AT3G16700, DIN9, PDIL5-3, TPI, PDIL1-6, PAI2, PDIL5-2, PDIL2-2, AT2G05830, ECI1, AT5G57170, PGI1, PDIL2-3,
UNE5, PDIL1-4, HYD1
